LDLRAP1 (Homo sapiens): relations recorded in curated interaction databases

LDLRAP1 interacts with AHR (BioGRID) [PMID 33961781]; AP1B1 (IntAct/BioGRID) [PMID 32296183]; AP2B1 (IntAct/BioGRID/HPRD) [PMID 12221107, 16189514, 25416956, 27107012, 32296183]; APP (IntAct/HPRD) [PMID 12805363, 31413325, 35914814]; C6orf58 (IntAct/BioGRID) [PMID 27107012]; CCDC85C (IntAct/BioGRID) [PMID 26186194, 28514442, 33961781]; CHEK1 (IntAct/BioGRID) [PMID 26186194, 28514442]; CLTC (BioGRID/HPRD) [PMID 12221107]; DCAF16 (BioGRID) [PMID 26186194]; ESPNL (IntAct/BioGRID) [PMID 32296183]; ETV6 (BioGRID) [PMID 32296183]; FHL2 (IntAct/BioGRID) [PMID 32296183]; FOXP1 (BioGRID) [PMID 32296183]; HOXC8 (IntAct/BioGRID) [PMID 32296183]; HOXD8 (IntAct/BioGRID) [PMID 32296183]; INS (BioGRID) [PMID 32457219]; KLC1 (BioGRID) [PMID 21915095]; KLK13 (BioGRID) [PMID 33961781]; LDLR (IntAct/BioGRID/HPRD) [PMID 12221107]; LRP2 (BioGRID/HPRD) [PMID 14528014]; MAGEA4 (IntAct/BioGRID) [PMID 32296183]; MAPK8IP1 (IntAct) [PMID 21915095]; MAPK8IP3 (IntAct/BioGRID) [PMID 27107012, 32296183]; NLN (IntAct/BioGRID) [PMID 26186194, 28514442, 33961781]; NOTO (IntAct/BioGRID) [PMID 32296183].
LDLRAP1 interacts with NR0B2 (BioGRID) [PMID 33961781]; PAX5 (IntAct/BioGRID) [PMID 32296183]; PSD4 (IntAct/BioGRID) [PMID 25910212, 32296183, 33961781]; RFFL (BioGRID) [PMID 30659120]; SNW1 (IntAct/BioGRID) [PMID 20467437]; STN1 (IntAct/BioGRID) [PMID 25416956, 25910212, 26186194, 28514442, 32296183, 33961781]; TFAP2A (HPRD) [PMID 12221107]; TMEM150A (BioGRID) [PMID 33961781]; ZBTB2 (BioGRID) [PMID 33961781]; ZNF521 (BioGRID) [PMID 32296183].